# NFIA (nuclear factor I A)

Organism: Homo sapiens
Source: ChEA3 tissue library, lymphatic
Content: genes co-expressed with the factor in samples of this tissue

Co-expressed genes (300):
KIF13A LRIG3 OSBPL1A PRKAA2 RNF180 PDLIM5 CCDC149 STOX2 MPDZ SH3D19 DLC1 AC013461.1 PDGFC RUNX1T1 PARD3B SEMA6A RASAL2 REEP1 MSRB3 FERMT2 PHLDB2 PCDHB7 DDR2 ITGB4 NCKAP1
DPYSL3 NFIX ROCK2 DOCK1 UBR3 EFNB2 CAMSAP2 TJP1 ANGPTL2 CALD1 PCYOX1 PGM5 KANK2 ANK2 CPED1 SGCE ZNF423 ITGA8 GUCY1A1 FKBP9 PARVA PALLD PALMD BMPR2 LHFPL6
FSTL1 PDLIM3 DTNA TDRP SMTN TIMP3 RBFOX2 PRTFDC1 ARHGEF37 ENAH FILIP1L PALM GLRB C1orf198 PLPP3 UACA NUDT4 TPM1 LRP6 ALDH1A2 MYO5C SFRP1 CRTAC1 MEOX2 CRTAP
SEPTIN5 TUSC1 ANKRD50 SMAD9 LEPROT SEPTIN10 CDKN1C ZFPM2 PLEKHH2 PPIC ITSN1 GNAI1 TMEM47 DUSP3 AMOTL2 MXRA7 PLCB4 SASH1 COLEC12 TMEM252 ARHGAP21 SUN1 PARD6G GASK1B NFIB
NRN1 ADGRA2 KITLG NBL1 LGALSL CDON MYLK KIF1B SPARCL1 TNS1 NDN PDE5A PLCXD3 SOCS6 FILIP1 CSGALNACT1 BPNT2 GPRC5B TNXB GATA2 LRCH2 RAPGEF4 SNX7 EDIL3 CNTNAP3B
BCL2L2 ADGRA3 CFL2 ART4 SCARA3 PCDHB14 ARPIN LRRC70 PROX1 CASKIN2 SGCD CACHD1 PTK2 RIPPLY2 MBNL2 KLF9 CHSY1 SORBS1 CYBRD1 GLT8D2 PDE1A LDB2 ERG TWSG1 RNF217
NEXN WASL STK38L CCDC3 TMEM150C HOXD9 CHMP3 ZNF521 IGFBP5 SCARB2 PBX1 RP11-382A20.3 TEAD1 ASAH1 LYNX1 SLMAP ARHGAP20 SYNM PRELP SVIL RND3 CALHM5 RNF11 HIPK3 EMCN
MTURN AFDN FZD6 IRAG1 TSPAN12 RIN2 FGD5 MLF1 CTDSPL SYNPO2 TEK GALNT15 RBMS2 WWTR1 RAMP3 STARD8 ZFYVE9 KCTD3 KLF4 ARHGEF12 ECM2 FAXDC2 ABCA10 CPE RASSF10
HID1 GATA6 PPP1R12B MET TANC1 FMOD KIF26A EPB41L2 RYK ID4 CGNL1 EXOC6B LEPR CDC42BPA FBXL3 NXPH3 PARD3 IL33 GAS6 RAMP2 RERG CCDC102B MYO1D ACSS2 CAV2
RIMKLB MID1 MITF TCEAL4 PLA2G4A SGCB DST SESTD1 JAG1 AC009336.19 SBSPON NCS1 LMOD1 LAPTM4A FBN1 OLFML3 MXRA8 IGSF10 ID3 FOXC1 HSPB8 GJA4 FAM20B PDGFD FAM114A1
LYPD6 EDNRA PHKA1 HERC2P2 QKI PPP1R3B ZCCHC24 ACKR3 INMT DAB2IP MORF4L2 ZNF704 GNAQ MMRN2 CXCL12 APOLD1 PXDC1 ANGPTL1 DNALI1 CFD MFAP5 ATL3 KCNMA1 GINM1 TBX18
CYFIP1 PDZRN4 TGFB3 EML1 BST1 GSTM3 BCAM PDGFRL FAM8A1 MFAP4 RYR2 ATP1A2 PKP4 FAT4 TSPAN7 TLL1 LRP5 CASQ2 TJP2 ARHGEF17 CPXM2 ID1 PLN BCL6B SOCS5
